Transcription factor: ZNF317 (zinc finger protein 317)
Species: Homo sapiens
Database: ChEA3, GTEx co-expression library
Content: the 300 genes whose expression follows the factor's most closely across GTEx samples

Co-expressed genes (300):
ZSCAN25 ZBTB24 ABT1 LINS1 TGFBRAP1 RAB35 ATP7A ZNF800 QTRT2 TGS1 GPN2 WDR55 ZNF845 RIPK1 GTF3C2 ZNF134 DHX8 CHD8 NSMAF AKAP8 NR2C2AP UTP15 EIF1AD TET3 NOP14
ZNF284 ATP6V0A2 INTS5 ZNF282 ZNF416 TP53 ZNF587B RPL18A CCDC92 NFE2L3 ZSCAN22 ZNF773 NPAT TDG NFKB1 HDAC3 KLHL18 SPTY2D1 EXOSC2 ELF1 PROSER1 DCLRE1C DDX23 SCYL3 RACK1
NVL ZNF224 ZNF256 PCF11 AP5Z1 POGLUT1 NOM1 TENT2 PALB2 DBR1 LNP1 ZNF263 LINC00882 DDB2 ZNF550 ZNF468 NOL8 ZNF324B EIF3D AGPAT1 AFG2B KHNYN YTHDF2 NME5 ZNF581
RPS2 ZNF430 CNOT2 ZNF791 DHX15 COPRS PLEKHF2 PPAN POLG CFAP36 RIC1 HABP4 UTP3 DNAJC18 N4BP1 TMPPE HDAC11 ZFYVE26 MOB1A DPP9-AS1 ZNF3 INO80 GPATCH1 ZNF26 IFT22
ELOB ZNF45 MED17 NFX1 TUT7 TFAP4 APEX2 ZUP1 COX7A2 SMCR8 CTCF ANKRD49 IQCK DNMBP KLHDC9 SP1 CEPT1 NIPBL C6orf47 PPP4R3A CASP2 AMZ2P1 KDM2B MGME1 BTG1
SMU1 DGUOK-AS1 RPL29 GMEB1 DNAL1 APEX1 P2RY11 TRAF7 MRE11 DHX38 BTF3 AZIN2 SERPINB8 KLHDC3 ZNF12 NCOA3 TREX1 RNF135 FSAF1 ZNF428 SERP2 ZBED4 RPS19 XRN1 RPLP0
HDGFL3 MED6 HPS6 ZNF121 RPS6KB2 GRWD1 FBXO28 ZNF830 ZNF813 MORN2 BLOC1S3 ZNF155 ERI3 PTGDS POM121 RPL10A ZCCHC8 RPS5 DHX37 SART3 INO80D DDX55 ISY1 EIF2B1 HCP5
NOL9 ANKHD1 MORF4L1 UTP14A ARHGAP35 PIGC CASC2 SF3B3 ZNF669 CDCA4 WHAMM PRKD2 CIBAR1 CLP1 ADAT3 ZNF7 LRRC57 DDX46 ZNF852 NSUN2 ETV3 NOL11 ZBTB7B ZNF530 FAM133A
TMEM131 SLC35F2 RPS15A GET1 WDR36 KDM4A WDR81 RPL12 RFX4 TCEA2 SLC30A6 EFNA4 SNHG17 FAM229B RAB28 WDR43 ANKRD45 ZNF526 PTDSS2 PACRG CD44 DZIP1 SNIP1 DCAF4 CCDC174
SH3BP2 PDXK KHDRBS3 TNFAIP8 EEF2K RTL8C SPMIP6 ZNF598 EEF1G RPS14 SNRPB RAD18 SCARNA12 AMMECR1 KICS2 WDR26 HNRNPF MFF COX19 RCN2 ZNF415 LTO1 DDX25 RCC2 ZNF786
ZNF619 ZNF805 ARID1B BRWD3 SAPCD1 OTULIN MCM9 TAF1 RPLP1 CDYL TMEM9 GRIK5 PSMD5 DPCD ZNF408 SCAF4 ZNF557 ZNF180 MTA2 AIRIM FBL HIVEP1 ERCC5 CDC23 PTBP1
SMARCD2 ZNF749 CCDC137 RPL27 ZBTB6 KDM5C NOB1 AFTPH RPL30 PTPA IKBKB PLCH1 RND2 LSG1 VPS33B RPS18 RPS13 ZNF107 CST3 PPIL6 MSL2 RNF14 RPL23A TRNAU1AP STAT6
